Organism: Mus musculus
Source: miEAA, miRPathDB GO Molecular function mature

microRNAs (1):
mmu-miR-33-5p

microRNA set: heat shock protein binding
